Co 101244 hydrochloride
Homo sapiens, Probes & Drugs

Targets (11):
- ADRA1A (adrenoceptor alpha 1A): biochemical pActivity 4.57
- ADRA1B (adrenoceptor alpha 1B): biochemical pActivity 4.57
- ADRA1D (adrenoceptor alpha 1D): biochemical pActivity 4.57
- GRIN1 (glutamate ionotropic receptor NMDA type subunit 1): biochemical pActivity 8.4
- GRIN2A (glutamate ionotropic receptor NMDA type subunit 2A): biochemical pActivity 8.4
- GRIN2B (glutamate ionotropic receptor NMDA type subunit 2B): biochemical pActivity 8.4
- GRIN2C (glutamate ionotropic receptor NMDA type subunit 2C): biochemical pActivity 8.4
- GRIN2D (glutamate ionotropic receptor NMDA type subunit 2D): biochemical pActivity 8.4
- GRIN3A (glutamate ionotropic receptor NMDA type subunit 3A): biochemical pActivity 8.4
- GRIN3B (glutamate ionotropic receptor NMDA type subunit 3B): biochemical pActivity 8.4
- MAPT (microtubule associated protein tau): biochemical pActivity 4.4
